Transcription factor: ZNF625 (zinc finger protein 625)
Species: Homo sapiens
Database: ChEA3 tissue library, skin
Content: genes co-expressed with the factor in samples of this tissue

Co-expressed genes (300):
ZNF724, CTC-359D24.3, ELOCP33, AL353898.1, CLPS, RPF2, AC131263.1, RIMKLA, RAB42, TMEM150B, RP5-1198O20.5, ZNF788P, HMGB1P39, AC068044.1, RP11-260N14.1, CTB-159G17.3, IZUMO2, RP11-270M14.1, ZNF486, AC012454.4, TMEM145, RP11-624J6.2, PNLIPP1, GATA2, ARL11,
ADGRD2, AC004824.1, AC004824.2, EXD1, AL354828.2, ACTG1P9, TMEM266, RP11-124D2.7, RPL7P41, SLC25A21, PCDHGA1, RP11-586D19.1, RP11-229P13.2, HAMP, CABP4, YWHAQP5, SCN8A, MTND4P30, AP006285.1, AP006285.2, AC110926.4, RP11-390M11.1, PLA2G2C, SNRPA1, STMND1,
PDE4C, BAG4, KLB, ATCAY, FANCD2OS, C1orf167, AC005086.1, RP11-193H5.8, ZNF611, ZNF557, ZNF567, PRR23C, CEP112, AL049794.1, DFFB, SLC30A2, IGHVII-20-3, RP11-347C12.3, IZUMO1, LA16C-431H6.6, CDH18, VWCE, ZNF969P, AC009967.3, RP11-566K19.12,
NYAP2, AC016712.1, VENTX, ZNF714, RPS6P20, IGHVII-30-43, HSCB, MTND4LP1, ZNF283, PRSS40A, BRDT, VSIG1, FRRS1L, AL645728.1, RP13-198D9.4, TMEM170A, RP11-791G16.2, TBC1D27P, ZNF169, CLVS1, C2orf92, BDNF, FLJ42102, TCF23, HYLS1,
RP11-34P1.1, CHRNA5, BCL2L15, NOTO, VENTXP4, BNIP3P37, AC074019.2, ACOXL, PCDH11Y, RP11-809N15.3, RSU1P2, RP11-44D5.1, UNGP1, CLNK, CTB-159G17.4, ITGA2B, PSMC6, NEXN, RASL10B, TERB2, BNIP3P28, LINC03042, DSTNP2, DAND5, TASL,
SCIMP, WDR97, AC010287.1, ZNF791, TERB1, RP11-153I24.5, CD22, PCDH11X, RNF7, TTPA, AC090154.1, ZNF85, SRARP, TAF1L, CEP76, ATP1A4, RP11-339B9.1, SPIB, MRPS17P1, ABCC6, TVP23C, C20orf144, KLF17, FGD5P1, CDH7,
KCNJ11, VMAC, FBXW10, KCNK3, ETF1P2, FRMPD3, CMB9-22P13.1, SNRPFP1, SLC28A2, HERC4, LPO, PDCD6IPP2, RP1-217P22.2, KCTD19, RP11-454F8.2, DIRAS2, POLN, TMEM105, APOC1P1, LCTL, NR5A2, SERF1A, MRLN, AC019109.1, EIF5A2,
TMEM169, CFAP97D1, TTLL10, LRMDA, FTLP6, ZNF69, NECTIN4-AS1, HSPE1P10, RP11-428G5.7, ZNF620, LILRA2, SKP1, CGAS, RHEX, CPT1C, GTF2IP11, ATP6V0D2, RP11-346I3.2, ZNF835, GSTT4, RP11-111M22.2, ZNF157, TRIM73, TMEM191C, NPHS1,
AL691477.1, FAM216A, ZNF251, C5AR1, ASB18, FUT6, ZIM3, FFAR2, RP11-404E12.1, RP11-231P20.6, MTCO1P25, ZNF850, UGT2B4, C8orf34, RP11-648O15.1, MDS2, CTC-281F24.3, KIAA1586, PRND, LLPH, MTND2P12, AZU1, DYDC1, PRLHR, SNTG1,
GNG4, ZNF419, LILRA6, NANOG, SLC12A3, CTD-2651B20.5, CATIP, RP11-2I17.1, BCCIP, ACTR10, RP11-310N16.1, SPACA6, IAPP, MIA2, DMC1, CMBL, PLAAT3, ZNF875, PNLIPRP1, INGX, DGKB, TAF8, DRAXIN, SYNPO2L, KCNG4,
CEP89, CWC27, RP11-551L14.4, DEMA1, C17orf75, MTCO1P24, SLC7A7, GRM6, AL365202.1, SYT5, MTF2, ADARB2, GTF2H2, RPS26P11, RP11-347J14.4, WNT9B, CEACAM22P, PHAX, MGC2752, ABHD1, ZNF619, DNAJC22, ZNF785, AQP6, AC004953.1,
IL12B, PDE6B, RP11-114G11.3, ADAM1B, AC092881.1, AC005281.1, LIN7C, SNX29P2, NOS2P3, ZNF674, SCHIP1, C16orf95, CFAP74, AC005086.2, RAX2, ZNF684, RAD51D, ZNF114, ZNF385C, ATP5F1EP2, RHBG, ZFR2, RTBDN, MNAT1, IL12RB1
